Organism: Mus musculus
Source: Gene Ontology annotations
Aspect: molecular function
Evidence codes: IEA electronic annotation; IMP mutant phenotype; ISO sequence orthology; ISS sequence or structural similarity

Genes annotated directly (4):
- Nalcn: enables, IMP PMID:17448995
- Panx1 (pannexin 1): enables, ISS; IEA; ISO
- Rhag (Rh associated glycoprotein): enables, ISS; IEA; ISO
- Slc7a11 (solute carrier family 7 (cationic amino acid transporter, y+ system), member 11): enables, ISS; IEA; ISO

Further genes annotated to more specific terms (12):
- Kcnk4
- Tmem175 (transmembrane protein 175)
- Kcnk10
- Kcnk7
- Kcnk1
- Kcnk3
- Kcnk16
- Kcnk6
- Kcnk18
- Kcnk13
- Kcnk9
- Kcnk2

GO term: leak channel activity
Enables the transport of a solute across a membrane via a narrow pore channel that is open even in an unstimulated or 'resting' state.
Identifier: GO:0022840
Parent terms: is a narrow pore channel activity
Child terms with annotated genes: potassium ion leak channel activity (12)
